# chemical compound excretion: decreased (spermidine)

Organism: Candida albicans SC5314
Source: Candida Genome Database phenotype annotations

Genes whose perturbation gives this phenotype (1):
- FLU1 (Flu1p): null, homozygous diploid, classical genetics PMID:23380720

Parent terms: is a chemical compound excretion: decreased
